GO term: rRNA (adenine) methyltransferase activity
Species: Escherichia coli K-12
Database: Gene Ontology annotations
Description: Catalysis of the reaction: S-adenosyl-L-methionine + rRNA = S-adenosyl-L-homocysteine + rRNA containing methyladenine.
Identifier: GO:0016433
Parent terms: is a rRNA methyltransferase activity
Child terms with annotated genes: rRNA (adenine-N6,N6-)-dimethyltransferase activity (1); rRNA (adenine-N6-)-methyltransferase activity (2); rRNA (adenine(2503)-C2-)-methyltransferase activity (1)
Aspect: molecular function
Evidence codes: IEA electronic annotation

Genes annotated directly (1):
- rsmA (16S rRNA (A(1518)/A(1519))-N(6)-dimethyltransferase): enables, IEA

Further genes annotated to more specific terms (3):
rlmJ, rlmF, rlmN
